RNA polymerase II transcription regulator complex
Sus scrofa, Gene Ontology annotations

A transcription factor complex that acts at a regulatory region of a gene transcribed by RNA polymerase II.

Identifier: GO:0090575
Parent terms: is a transcription regulator complex; is a nuclear protein-containing complex
Child terms with annotated genes: transcription factor TFIIH core complex (7); transcription factor TFIID complex (28); transcription factor TFIIA complex (7); transcription factor TFIIE complex (2); transcription factor TFIIF complex (2); transcription factor TFIIH holo complex (9); core-binding factor complex (2); CCAAT-binding factor complex (3); activin responsive factor complex (3); transcription factor TFTC complex (11); SMN-Gemin2 complex (1); Rb-E2F complex (3); transcription factor AP-1 complex (4); CHOP-C/EBP complex (1); ISGF3 complex (3); core mediator complex (20); transcription factor TFIIK complex (2); heteromeric SMAD protein complex (7); Myc-Max complex (2); TEAD-YAP complex (2); CSL-Notch-Mastermind transcription factor complex (2); CLOCK-BMAL transcription complex (3); ATF4-CREB1 transcription factor complex (2); ATF1-ATF4 transcription factor complex (1); CHOP-ATF4 complex (1); C/EBP complex (1); Nkx-2.5 complex (1); beta-catenin-TCF complex (11)
Aspect: cellular component
Evidence codes: IBA biological aspect of ancestor; IEA electronic annotation

Genes annotated directly (1):
- LOC102165761 (heterogeneous nuclear ribonucleoprotein U): colocalizes with, IEA

Genes annotated directly: part of, IBA (34):
ANKHD1, ANKRD17, ASCL2, ASCL4, E2F5, E2F7, E2F8, HDX, MYF5, MYF6, MYOD1, MYOG, NR1H4, NR5A2, POU1F1, POU2F2, POU2F3, POU3F1, POU3F2, POU3F3, POU3F4, POU4F2, POU4F3, POU5F1, POU6F1,
POU6F2, PPARA, PPARD, RXRG, STAT3, STAT5A, STAT5B, THRA, THRB

Genes annotated directly: part of, IEA (69):
- ADNP (activity dependent neuroprotector homeobox)
- ARNT (aryl hydrocarbon receptor nuclear translocator)
- ATF2 (activating transcription factor 2)
- ATF3 (activating transcription factor 3)
- ATF4 (activating transcription factor 4)
- ATF5 (activating transcription factor 5)
- ATF6 (activating transcription factor 6)
- ATF6B (activating transcription factor 6 beta)
- ATF7 (activating transcription factor 7)
- BACH1 (BTB domain and CNC homolog 1)
- BACH2 (BTB domain and CNC homolog 2)
- BATF (basic leucine zipper ATF-like transcription factor)
- BATF2 (basic leucine zipper ATF-like transcription factor 2)
- BATF3 (basic leucine zipper ATF-like transcription factor 3)
- CEBPA (CCAAT enhancer binding protein alpha)
- CEBPD (CCAAT enhancer binding protein delta)
- CEBPE (CCAAT enhancer binding protein epsilon)
- CEBPG (CCAAT enhancer binding protein gamma)
- CREB1 (cAMP responsive element binding protein 1)
- CREB3 (cAMP responsive element binding protein 3)
- CREBZF (CREB/ATF bZIP transcription factor)
- CTNNB1 (catenin beta 1)
- DBP (D-box binding PAR bZIP transcription factor)
- DEAF1 (DEAF1 transcription factor)
- DR1 (down-regulator of transcription 1)
- E2F1 (E2F transcription factor 1)
- EPAS1 (endothelial PAS domain protein 1)
- FOSL1 (FOS like 1, AP-1 transcription factor subunit)
- FOSL2 (FOS like 2, AP-1 transcription factor subunit)
- GATA4 (GATA binding protein 4)
- GTF2B (general transcription factor IIB)
- HAND1 (heart and neural crest derivatives expressed 1)
- HIF1A (hypoxia inducible factor 1 subunit alpha)
- HIPK2 (homeodomain interacting protein kinase 2)
- HLF (HLF transcription factor, PAR bZIP family member)
- HLTF (helicase like transcription factor)
- HOXB9 (homeobox B9)
- HYAL2 (hyaluronidase 2)
- JUN (Jun proto-oncogene, AP-1 transcription factor subunit)
- JUNB (JunB proto-oncogene, AP-1 transcription factor subunit)
- LDB1 (LIM domain binding 1)
- MAF (MAF bZIP transcription factor)
- MAFB (MAF bZIP transcription factor B)
- MAFF (MAF bZIP transcription factor F)
- MAFG (MAF bZIP transcription factor G)
- MXD3 (MAX dimerization protein 3)
- NCOA1 (nuclear receptor coactivator 1)
- NEUROD1 (neuronal differentiation 1)
- NFE2 (nuclear factor, erythroid 2)
- NFE2L2 (NFE2 like bZIP transcription factor 2)
- NFE2L3 (NFE2 like bZIP transcription factor 3)
- NFIL3 (nuclear factor, interleukin 3 regulated)
- NFYA (nuclear transcription factor Y subunit alpha)
- NFYB (nuclear transcription factor Y subunit beta)
- NKX2-5 (NK2 homeobox 5)
- NONO (non-POU domain containing octamer binding)
- NR1H3 (nuclear receptor subfamily 1 group H member 3)
- PBX1 (PBX homeobox 1)
- PSPC1 (paraspeckle component 1)
- RFX5 (regulatory factor X5)
- SFPQ (splicing factor proline and glutamine rich)
- SMAD4 (SMAD family member 4)
- TCF12 (transcription factor 12)
- TCF15 (transcription factor 15)
- TCF3 (transcription factor 3)
- TFDP1 (transcription factor Dp-1)
- VDR (vitamin D receptor)
- WWOX (WW domain containing oxidoreductase)
- XBP1 (X-box binding protein 1)

Genes annotated directly: part of, IBA; IEA (14):
- E2F2 (E2F transcription factor 2)
- NR1H2 (nuclear receptor subfamily 1 group H member 2)
- POU2AF1 (POU class 2 homeobox associating factor 1)
- POU4F1 (POU class 4 homeobox 1)
- TRIM28 (tripartite motif containing 28)
- E2F3 (E2F transcription factor 3)
- RARA (retinoic acid receptor alpha)
- ASCL5 (achaete-scute family bHLH transcription factor 5)
- RXRA (retinoid X receptor alpha)
- E2F4 (E2F transcription factor 4)
- E2F6 (E2F transcription factor 6)
- NR5A1 (nuclear receptor subfamily 5 group A member 1)
- RXRB (retinoid X receptor beta)
- POU2F1 (POU class 2 homeobox 1)

Further genes annotated to more specific terms (97):
- A0A286ZZK3
- A0A287ARI6
- A0A287B4W4
- A0A287BPL9
- A0A8W4FA63
- A0A8W4FLZ6
- BCL9 (BCL9 transcription coactivator)
- BCL9L (BCL9 like)
- BMAL2 (basic helix-loop-helix ARNT like 2)
- CBFB (core-binding factor subunit beta)
- CCNH (cyclin H)
- CDK7 (cyclin dependent kinase 7)
- CLOCK (clock circadian regulator)
- ERCC3 (ERCC excision repair 3, TFIIH core complex helicase subunit)
- FOXH1 (forkhead box H1)
- GEMIN5 (gem nuclear organelle associated protein 5)
- GTF2A1 (general transcription factor IIA subunit 1)
- GTF2A1L (general transcription factor IIA subunit 1 like)
- GTF2A2 (general transcription factor IIA subunit 2)
- GTF2E1 (general transcription factor IIE subunit 1)
- GTF2E2 (general transcription factor IIE subunit 2)
- GTF2F1 (general transcription factor IIF subunit 1)
- GTF2F2 (general transcription factor IIF subunit 2)
- GTF2H1 (general transcription factor IIH subunit 1)
- GTF2H2C (GTF2H2 family member C)
- GTF2H3 (general transcription factor IIH subunit 3)
- GTF2H4 (general transcription factor IIH subunit 4)
- GTF2H5 (general transcription factor IIH subunit 5)
- ING2 (inhibitor of growth family member 2)
- IRF9 (interferon regulatory factor 9)
- KAT2A (lysine acetyltransferase 2A)
- LEF1 (lymphoid enhancer binding factor 1)
- MAML1 (mastermind like transcriptional coactivator 1)
- MED1 (mediator complex subunit 1)
- MED10 (mediator complex subunit 10)
- MED11 (mediator complex subunit 11)
- MED14 (mediator complex subunit 14)
- MED15 (mediator complex subunit 15)
- MED16 (mediator complex subunit 16)
- MED17 (mediator complex subunit 17)
- MED18 (mediator complex subunit 18)
- MED20 (mediator complex subunit 20)
- MED21 (mediator complex subunit 21)
- MED22 (mediator complex subunit 22)
- MED27 (mediator complex subunit 27)
- MED28 (mediator complex subunit 28)
- MED30 (mediator complex subunit 30)
- MED31 (mediator complex subunit 31)
- MED4 (mediator complex subunit 4)
- MED6 (mediator complex subunit 6)
- MED7 (mediator complex subunit 7)
- MED8 (mediator complex subunit 8)
- MED9 (mediator complex subunit 9)
- MNAT1 (MNAT1 component of CDK activating kinase)
- MYC (MYC proto-oncogene, bHLH transcription factor)
- MYCN (MYCN proto-oncogene, bHLH transcription factor)
- NFATC2 (nuclear factor of activated T cells 2)
- NOTCH1 (notch receptor 1)
- NPAS2 (neuronal PAS domain protein 2)
- PYGO1 (pygopus family PHD finger 1)
- RB1 (RB transcriptional corepressor 1)
- RUNX3 (RUNX family transcription factor 3)
- SLC2A12 (solute carrier family 2 member 12)
- SMAD2 (SMAD family member 2)
- SMAD3 (SMAD family member 3)
- SMAD5 (SMAD family member 5)
- SMAD6 (SMAD family member 6)
- SMAD7 (SMAD family member 7)
- SMAD9 (SMAD family member 9)
- STAT1 (signal transducer and activator of transcription 1)
- STAT2 (signal transducer and activator of transcription 2)
- TADA3 (transcriptional adaptor 3)
- TAF10 (TATA-box binding protein associated factor 10)
- TAF11 (TATA-box binding protein associated factor 11)
- TAF12 (TATA-box binding protein associated factor 12)
- TAF13 (TATA-box binding protein associated factor 13)
- TAF2 (TATA-box binding protein associated factor 2)
- TAF3 (TATA-box binding protein associated factor 3)
- TAF4 (TATA-box binding protein associated factor 4)
- TAF4B (TATA-box binding protein associated factor 4b)
- TAF5 (TATA-box binding protein associated factor 5)
- TAF5L (TATA-box binding protein associated factor 5 like)
- TAF6 (TATA-box binding protein associated factor 6)
- TAF6L (TATA-box binding protein associated factor 6 like)
- TAF7 (TATA-box binding protein associated factor 7)
- TAF7L (TATA-box binding protein associated factor 7 like)
- TAF8 (TATA-box binding protein associated factor 8)
- TAF9 (TATA-box binding protein associated factor 9)
- TAF9B (TATA-box binding protein associated factor 9b)
- TCEA1 (transcription elongation factor A1)
- TCF7L1 (transcription factor 7 like 1)
- TCF7L2 (transcription factor 7 like 2)
- TEAD2 (TEA domain transcription factor 2)
- TLE1 (TLE family member 1, transcriptional corepressor)
- TLE3 (TLE family member 3, transcriptional corepressor)
- TLE4 (TLE family member 4, transcriptional corepressor)
- YAP1 (Yes1 associated transcriptional regulator)
